# PC(16:0/20:3(5Z,8Z,11Z))

Organism: Homo sapiens
Source: Harmonizome dataset HMDB Metabolites of Enzymes
Set type: metabolite
Association: protein-metabolite associations by manual literature curation
Measurement: association by literature curation

Genes (77):
ABCB4 APOA5 ARFGAP1 ATP10A ATP10B ATP10D ATP11A ATP11B ATP11C ATP8A1 ATP8A2 ATP8B1 ATP8B2 ATP8B3 ATP8B4 ATP9A BDH1 CEPT1 CHKA CHPT1 CLC LCAT LPCAT1 LPCAT2 LPCAT3
LRAT LYPLA1 LYPLA2 MOGAT2 PCTP PCYT1A PCYT1B PEBP1 PEBP4 PEMT PITPNA PITPNB PITPNM1 PITPNM2 PITPNM3 PLA2G10 PLA2G12A PLA2G12B PLA2G15 PLA2G1B PLA2G2A PLA2G2C PLA2G2D PLA2G2E PLA2G2F
PLA2G3 PLA2G4A PLA2G4B PLA2G4C PLA2G4D PLA2G4E PLA2G4F PLA2G5 PLA2G6 PLB1 PLCD3 PLD1 PLD2 PLD3 PLD4 PLD6 PLSCR1 PLSCR2 PLSCR3 PLSCR4 PLSCR5 PLTP PNPLA6 PTDSS1 SCGB1A1
SGMS1 SGMS2

Link: http://www.hmdb.ca/metabolites/HMDB07980
